Set: Supraglottic laryngeal cancer
Species: Homo sapiens
Database: Enrichr library Rare Diseases GeneRIF Gene Lists
Set type: genes associated with a disease
Resource: https://www.ncbi.nlm.nih.gov/gene/about-generif

Genes (32):
ACHE, BCL2, BRMS1, CD44, CDH1, CLU, CTTN, EIF4E, ERBB2, GSTM1, GSTT1, HIF1A, KLF5, KRT19, LYVE1, MMP12, MMP14, MMP2, MMP9, MTHFR, MYC, NME1, PARK7, PCNA, PTEN,
PTGS2, RB1, STAT3, TGFB1, THBS2, TP53, TWIST1
